Duane retraction syndrome 3
Mus musculus, Alliance of Genome Resources disease annotations

A Duane retraction syndrome that has material basis in heterozygous mutation in the MAFB gene on chromosome 20q12.

Identifier: DOID:0061029
Synonyms: Duane retraction syndrome 3 with or without deafness; Duane retraction syndrome type 3; Duane syndrome type 3; DURS3
Parent terms: is a autosomal dominant disease; is a Duane retraction syndrome
Evidence codes: IEA electronic annotation

Associated genes (1):
- Mafb (MAF bZIP transcription factor B): implicated via orthology, IEA based on MAFB (Hsa)
